Bladder Cell Bladder CL:1001319
Mus musculus, Enrichr library Tabula Muris

Set type: marker genes of a cell type
Resource: https://tabula-muris.ds.czbiohub.org/

Genes (85):
- Aldh3b2 (aldehyde dehydrogenase 3 family, member B2)
- Alpl (alkaline phosphatase, liver/bone/kidney)
- Aqp3 (aquaporin 3)
- Bace2 (beta-site APP-cleaving enzyme 2)
- Cdh1 (cadherin 1)
- Cgn (cingulin)
- Chchd10 (coiled-coil-helix-coiled-coil-helix domain containing 10)
- Cldn4 (claudin 4)
- Cldn7 (claudin 7)
- Ctse (cathepsin E)
- Degs2 (delta 4-desaturase, sphingolipid 2)
- Dsg2 (desmoglein 2)
- Ebpl (emopamil binding protein-like)
- Ehf (ets homologous factor)
- Elf3 (E74-like factor 3)
- Epcam (epithelial cell adhesion molecule)
- Fmo5 (flavin containing monooxygenase 5)
- Foxq1 (forkhead box Q1)
- Fxyd3 (FXYD domain-containing ion transport regulator 3)
- Gata3 (GATA binding protein 3)
- Gpa33 (glycoprotein A33 transmembrane)
- Grhl3 (grainyhead like transcription factor 3)
- Gsta4 (glutathione S-transferase, alpha 4)
- Gstm1 (glutathione S-transferase, mu 1)
- Gstm4 (glutathione S-transferase, mu 4)
- Gsto1 (glutathione S-transferase omega 1)
- Igfbp2 (insulin-like growth factor binding protein 2)
- Ivl (involucrin)
- Kcnk1 (potassium channel, subfamily K, member 1)
- Krt15 (keratin 15)
- Krt18 (keratin 18)
- Krt19 (keratin 19)
- Krt23 (keratin 23)
- Krt5 (keratin 5)
- Krt7 (keratin 7)
- Krt8 (keratin 8)
- Lad1 (ladinin)
- Ldhb (lactate dehydrogenase B)
- Lmo1 (LIM domain only 1)
- Lsr (lipolysis stimulated lipoprotein receptor)
- Ly6d (lymphocyte antigen 6 family member D)
- Lypd3 (Ly6/Plaur domain containing 3)
- Mal (myelin and lymphocyte protein, T cell differentiation protein)
- Mgst1 (microsomal glutathione S-transferase 1)
- Mgst2 (microsomal glutathione S-transferase 2)
- Mgst3 (microsomal glutathione S-transferase 3)
- Mpzl2 (myelin protein zero-like 2)
- Ociad2 (OCIA domain containing 2)
- Paqr5 (progestin and adipoQ receptor family member V)
- Perp (PERP, TP53 apoptosis effector)
- Pllp (plasma membrane proteolipid)
- Ppm1h (protein phosphatase 1H (PP2C domain containing))
- Rab11fip1 (RAB11 family interacting protein 1 (class I))
- Rab25 (RAB25, member RAS oncogene family)
- Rbm47 (RNA binding motif protein 47)
- Rhov (ras homolog family member V)
- Rnf128 (ring finger protein 128)
- S100a6 (S100 calcium binding protein A6 (calcyclin))
- Sdc1 (syndecan 1)
- Serinc2 (serine incorporator 2)
- Sfn (stratifin)
- Sh3gl2 (SH3-domain GRB2-like 2)
- Smagp (small cell adhesion glycoprotein)
- Snx31 (sorting nexin 31)
- Spint1 (serine protease inhibitor, Kunitz type 1)
- Spint2 (serine protease inhibitor, Kunitz type 2)
- Sprr1a (small proline-rich protein 1A)
- Srd5a1 (steroid 5 alpha-reductase 1)
- Syt8 (synaptotagmin VIII)
- Sytl1 (synaptotagmin-like 1)
- Tacstd2 (tumor-associated calcium signal transducer 2)
- Tmc4 (transmembrane channel-like gene family 4)
- Tmem45b (transmembrane protein 45b)
- Tmprss13 (transmembrane protease, serine 13)
- Tmprss2 (transmembrane protease, serine 2)
- Tmsb4x (thymosin, beta 4, X chromosome)
- Trim29 (tripartite motif-containing 29)
- Uchl1 (ubiquitin carboxy-terminal hydrolase L1)
- Upk1a (uroplakin 1A)
- Upk1b (uroplakin 1B)
- Upk2 (uroplakin 2)
- Upk3a (uroplakin 3A)
- Upk3b (uroplakin 3B)
- Vsig2 (V-set and immunoglobulin domain containing 2)
- Wfdc2 (WAP four-disulfide core domain 2)
